Kleefstra syndrome
Caenorhabditis elegans, Alliance of Genome Resources disease annotations

A syndrome that is characterized by developmental delay and intellectual disability, severely limited or absent speech, and weak muscle tone.

Identifier: DOID:0080597
Parent terms: is a intellectual disability; is a congenital heart disease; is a syndrome; is a Craniofacial Abnormalities
Child terms with annotated genes: Kleefstra syndrome 1 (1); Kleefstra syndrome 2 (1)
Evidence codes: IEA electronic annotation

Associated genes (1):
- set-11 (SET domain-containing protein): implicated via orthology, IEA based on EHMT1 (Hsa)

Further genes annotated to more specific terms (1):
set-16
